mesothoracic ventral Kolbchen vbd
Drosophila melanogaster, FlyBase phenotype annotations (phenotypic class, or the anatomical structure affected)

Any Kolbchen (FBbt:00005199) that is part of some larval mesothoracic ventral' sensory cluster (FBbt:00052125).

Identifier: FBbt:00002757
Synonyms: mesothoracic ventral Kolbchen ventral black dot; T2 vbd; T2 ventral Kolbchen vbd
Parent terms: is a larval mesothoracic sensillum; is a Kolbchen; part of larval mesothoracic ventral' sensory cluster

Genes whose perturbation gives this phenotype (1):
- Poxn (Pox neuro): Poxn<70> PMID:11277402
